Organism: Mus musculus
Source: Alliance of Genome Resources disease annotations
Evidence codes: IEA electronic annotation

Associated genes (2):
- Tpm2 (tropomyosin 2, beta): implicated via orthology, IEA based on TPM2 (Hsa)
- Tpm3 (tropomyosin 3, gamma): implicated via orthology, IEA based on TPM3 (Hsa)

Disease: congenital myopathy 4A
A congenital myopathy that is characterized by skeletal muscle weakness, particularly in the muscles of the shoulders, upper arms, hips, and thighs.
Identifier: DOID:0080102
Synonyms: CFTD; CMYO4A; congenital fiber-type disproportion; congenital myopathy 4A, autosomal dominant; congenital myopathy with fiber-type disproportion; SEPN1-related disorders
Parent terms: is a autosomal dominant disease; is a physical disorder; is a congenital myopathy
